EHF (ETS homologous factor)
Homo sapiens, ChEA3 tissue library, all tissues

Content: genes co-expressed with the factor in samples of this tissue

Co-expressed genes (300):
C1orf116 RAB25 GRHL2 IRF6 CLDN4 SERPINB3 ST14 NHSL3 ELF3 MYO5B SPINT1 CDH1 LAD1 KLF5 SLC9A2 POF1B ABHD2 CLDN7 SCNN1A ARHGEF5 PPL GALNT3 TACSTD2 ESRP1 PRSS22
SLC44A4 FOLH1 CTNND1 BAIAP2L1 JUP ATP8B1 ATP12A CWH43 SLC6A14 STEAP2 EPN3 SPRR2D PKP3 CLDN8 DSP NECTIN4 ARHGEF37 KRT23 LCE3D SDR16C5 FER1L6 FXYD3 B3GNT3 RNF39 ATP2C2
TMPRSS2 EPS8L1 IL36RN ABCA12 CRCT1 PROM2 ARHGEF34P RNASE7 MPZL2 MAL2 SLC10A6 SERINC2 KIAA1671 CYB561 KRT19 BICDL2 CDS1 TJP3 PERP SDR9C7 LCE3E TFCP2L1 SOWAHB DSG2 CBLC
SHROOM3 KRT16 AQP3 MALL KLK10 C9orf152 F11R CPD GRHL3 GJB2 SDCBP2 SCEL ESRP2 CGN DSC2 NKX3-1 TMEM54 PRSS8 MYH14 CMTM4 CDC42BPG CNOT12 SGMS2 KLK7 DHRS9
CAST TSPAN1 FERMT1 TRIM29 ELMO3 KIAA1217 USP54 TC2N SPRR2G MYO5C CASZ1 MST1R TMEM45B ST6GALNAC1 EPCAM IVL RIPK4 SPINK5 MUC1 SCNN1B MAOA RBM47 PIGR STEAP1 NET1
CEACAM6 CARD18 SACK1H MYO1D ERBB3 EZR SLPI FOXA1 SPRR2E SORD CANT1 DEFB103B ARHGEF35 CD9 MYO6 EPB41L4B SPRR1B GJB3 CD2AP DUOXA1 CLMN WWC1 SLK DEFB103A FUT3
PATJ SDC1 FAM110C TMC4 TANC1 FLNB ENDOD1 GOLM1 AP1M2 ELF5 XKRX PTPRF LCE1B CERS3 FHIP1A MUC20 ITPKC PLEKHS1 TGM1 PLA2G4F MAPK13 SDC4 SACK1F ALS2CL TM9SF3
FAM3D GPR87 TJP1 ACACA LCE6A SERPINB7 GJB5 DMKN KRT6A ZNF750 ADGRF4 NDRG1 ERGIC1 SPRR2B PGLYRP4 TMBIM6 SPRR2A MFSD6 ARFGEF3 GJB6 CRB3 SFN SACK1B ZDHHC5 CDCP1
PRR15L ANO1 SERPINB5 NLRP10 CRYBG1 LCE2D ALDH1A3 KIF13B AR C6orf132 FGFBP1 CTNNA1 FAM120A TNFRSF21 GJB4 PCDH1 LCE1A MUC4 CXCL17 WFDC2 CAPN13 PLXNB2 SERPINB13 RP1-20N18.10 CLCA2
ARHGEF16 LYPD3 EPS8L2 ADAM15 TP63 MCCC2 LRP11 DNAH5 ZBTB7C KRT78 ZNF664 VIPR1 NFIX SEMG2 PGLYRP3 SEMG1 TMBIM1 C19orf33 ALDH3B2 LRRC31 CLDN1 CEACAM5 EVPL NCCRP1 TSPAN8
CNFN OVOL1 CYP4Z2P HOXB13 S100A14 ALOX12B PLA2G2F IFFO2 LCE1F SBSN DSG3 CRYBG2 KPRP MTUS1 TTC39A TPD52 CEP170B SULT2B1 AGR3 CD46 KRT16P4 GSR LSR HDLBP CELSR1
PAX9 TWF1 MS4A8 CAPN1 SPINT2 OSBP CYP4F8 KRTDAP PTPN3 CAPN9 AZGP1 GRHL1 TMEM87B A2ML1 RHPN2 JPT2 IL36G MUC15 SSH3 AGR2 SELENBP1 CORO2A KRT17P2 PLS1 CDC50B
